microRNA set: SCAMP5
Species: Homo sapiens
Database: miEAA, miRTarBase mature

microRNAs (16):
- hsa-miR-106b-5p
- hsa-miR-1229-3p
- hsa-miR-15a-5p
- hsa-miR-15b-5p
- hsa-miR-16-5p
- hsa-miR-17-5p
- hsa-miR-195-5p
- hsa-miR-20a-5p
- hsa-miR-20b-5p
- hsa-miR-3154
- hsa-miR-519d-3p
- hsa-miR-5584-5p
- hsa-miR-5681a
- hsa-miR-6770-5p
- hsa-miR-7515
- hsa-miR-93-5p
